Organism: Homo sapiens
Source: GenCC gene-disease validity submissions

Genes (1):
- CHRNB2 (cholinergic receptor nicotinic beta 2 subunit): strong (autosomal dominant, Labcorp Genetics (formerly Invitae)) PMID:11062464 PMID:11104662; strong (autosomal dominant, G2P) PMID:11062464

Disease: autosomal dominant nocturnal frontal lobe epilepsy 3
Identifier: MONDO:0011545
